# negative regulation of cytokine activity

Organism: Homo sapiens
Source: Gene Ontology annotations
Aspect: biological process
Evidence codes: IMP mutant phenotype; NAS non-traceable author statement

Any process that decreases the rate, frequency or extent of the activity of a molecule that controls the survival, growth, differentiation and effector function of tissues and cells.

Genes annotated directly (4):
- IL11RA (interleukin 11 receptor subunit alpha): involved in, NAS PMID:37985757
- IL10 (interleukin 10): involved in, IMP PMID:9847016
- IL6ST (interleukin 6 cytokine family signal transducer): involved in, NAS PMID:37985757
- IL11 (interleukin 11): involved in, NAS PMID:37985757

Complexes and other annotated entities (1):
- IL11-sIL11RA-sIL-6ST receptor-ligand buffering complex: involved in, NAS PMID:37985757

Identifier: GO:0060302
Parent terms: is a negative regulation of signal transduction; is a negative regulation of molecular function; is a regulation of cytokine activity
